# BAT3 complex binding

Organism: Sus scrofa
Source: Gene Ontology annotations
Aspect: molecular function
Evidence codes: IEA electronic annotation

Binding to a BAT3 complex.

Genes annotated directly (3):
- USP13 (ubiquitin specific peptidase 13): enables, IEA
- VCP (valosin containing protein): enables, IEA
- AMFR (autocrine motility factor receptor): enables, IEA

Identifier: GO:1904288
Synonyms: Bag6 complex binding; BAG6-UBL4A-TRC35 complex binding
Parent terms: is a protein-containing complex binding
